Organism: Homo sapiens
Source: Harmonizome dataset HMDB Metabolites of Enzymes
Set type: metabolite
Association: protein-metabolite associations by manual literature curation
Measurement: association by literature curation

Genes (34):
- APOA1 (apolipoprotein A1)
- APOA4 (apolipoprotein A4)
- APOA5 (apolipoprotein A5)
- APOB (apolipoprotein B)
- APOC3 (apolipoprotein C3)
- APOE (apolipoprotein E)
- CD36 (CD36 molecule (CD36 blood group))
- CEL (carboxyl ester lipase)
- CES1 (carboxylesterase 1)
- CETP (cholesteryl ester transfer protein)
- CPT1A (carnitine palmitoyltransferase 1A)
- CPT1B (carnitine palmitoyltransferase 1B)
- CPT2 (carnitine palmitoyltransferase 2)
- DGAT1 (diacylglycerol O-acyltransferase 1)
- DGAT2 (diacylglycerol O-acyltransferase 2)
- LIPA (lipase A, lysosomal acid type)
- LIPC (lipase C, hepatic type)
- LIPE (lipase E, hormone sensitive type)
- LIPF (lipase F, gastric type)
- LIPG (lipase G, endothelial type)
- LPL (lipoprotein lipase)
- MGLL (monoglyceride lipase)
- MOGAT1 (monoacylglycerol O-acyltransferase 1)
- MOGAT2 (monoacylglycerol O-acyltransferase 2)
- MOGAT3 (monoacylglycerol O-acyltransferase 3)
- MTTP (microsomal triglyceride transfer protein)
- P4HB (prolyl 4-hydroxylase subunit beta)
- PLB1 (phospholipase B1)
- PNLIP (pancreatic lipase)
- PNLIPRP1 (pancreatic lipase related protein 1)
- PNLIPRP2 (pancreatic lipase related protein 2 (gene/pseudogene))
- PNPLA3 (patatin like domain 3, 1-acylglycerol-3-phosphate O-acyltransferase)
- PNPLA4 (patatin like domain 4, phospholipase and triacylglycerol lipase)
- SLC27A1 (solute carrier family 27 member 1)

Set: TG(20:2n6/20:0/22:5(4Z,7Z,10Z,13Z,16Z))
Link: http://www.hmdb.ca/metabolites/HMDB53321
